PD050039
Homo sapiens, Probes & Drugs

Targets (7):
- RGS4 (regulator of G protein signaling 4): inhibitor; biochemical pActivity 4.82
- POLB (DNA polymerase beta): biochemical pActivity 4.05
- KMT2A (lysine methyltransferase 2A): biochemical pActivity 4.65
- RORC (RAR related orphan receptor C): biochemical pActivity 4.55
- TGR: biochemical pActivity 5.5
- MEN1 (menin 1): biochemical pActivity 4.65
- FFP: biochemical pActivity 4.4
